Organism: Mus musculus
Source: TISSUES (Jensen lab), knowledge channel; confidence from 1 to 5
Aspect: BrendaTissueOBO

Genes annotated directly: confidence 4, UniProtKB-RC (9):
- Fyb1 (FYN binding protein 1)
- Ganab (alpha glucosidase 2 alpha neutral subunit)
- Lcp2 (lymphocyte cytosolic protein 2)
- Prkcsh (protein kinase C substrate 80K-H)
- Rnf25 (ring finger protein 25)
- Rp9 (retinitis pigmentosa 9 (human))
- Sash3 (SAM and SH3 domain containing 3)
- Senp3 (SUMO/sentrin specific peptidase 3)
- Ssbp3 (single-stranded DNA binding protein 3)

Term: Daltons lymphoma cell
Spontaneous T cell lymphoma.
Identifier: BTO:0004416
Parent terms: is a T-cell lymphoma cell
